Factor: Scm (Sex comb on midleg)
Species: Drosophila melanogaster
Database: ChIP-Atlas target genes
Method: ChIP-seq peaks within 1 kb of the transcription start site, averaged over public experiments; at most 1,000 genes are listed

Genes ranked by mean peak score (1000):
ORY, grn, Dfd, vg, opa, cad, Vsx2, lbe, bi, unc-4, Sf3a1, Irc, Gyf, Gr97a, CG5521, CG31974, CG11454, CG32795, CASK, Abd-B, oc, CG8405, l(3)73Ah, CG32163, Der-1,
kibra, otp, Doc1, Rabex-5, ap, tun, CG8249, zf30C, l(2)k10201, Non1, l(3)80Fg, en, H15, RabGGTb, Sbat, Prx6a, cer, SdhA, CG17698, Vsx1, CG40045, sens-2, Nepl8, pns, CG12091,
Tsp42Ee, Tsp42Ed, DEF8, sli, Rilpl, aux, Ppcs, barc, Aef1, wg, CG31516, tin, sowah, eyg, mid, wde, Su(var)2-HP2, Sec61beta, Sox21b, Spec2, RpL13A, Dph4, CG12935, PlexB, Pp1-Y1,
C15, IleRS, Hem, abd-A, pps, Dip-C, Lim1, Doc3, ihog, mor, Hel89B, ND-20, caup, dmpd, cnc, mrj, CG7798, L, CG3223, CG11052, Doc2, ems, elB, CG43711, Spt3,
DCAF12, apolpp, mab-21, inv, mirr, Rbfox1, eEF1alpha1, ERp60, Pgant3, PolQ, mod(mdg4), P58IPK, toy, Rubicon, eEF2, TfIIEbeta, slpr, tup, slp1, Trs23, PrBP, PCNA2, CG10366, Optix, CG5510,
Zyx, fwe, CkIIalpha-i1, Taf7, EMC1, Scgbeta, CG17202, CG11085, Prosalpha7, CG1671, trh, Spt5, Fak, Spn88Eb, Mau2, gammaCOP, JTBR, CG42676, Trp1, SoxN, CG15011, CG1309, bdg, CG40228, Dr,
Dph1, Ptp10D, Sp1, toc, ND-B14.5B, RpS28a, Mgat2, Axn, CG14464, RNASEK, Echs1, MED21, vvl, Zif, CG9727, alien, Try29F, CG18661, Drgx, faf, CG2126, d4, drm, CG6254, RpL38,
cta, mbc, Nup98-96, Pxt, Dbp80, nub, Ptx1, Ada2b, ifc, Arl4, CG6966, Drat, Polr1B, beta-PheRS, pb, Lar, Vps33B, Fur1, exex, GATAd, RpL15, CG5916, Mic26-27, mRpS26, CG13698,
CG33217, Top2, CG10026, UQCR-11, CG10376, CG10343, noi, Vha26, dhd, TrxT, CG4198, Hsp83, Cyt-b5, CG14965, CG3651, Dll, ss, Sema1b, HPS4, ND-AGGG, retm, frj, cmet, cana, TER94,
D2hgdh, Dyrk3, Cpsf160, Cadps, Asx, Clc, CG6951, CG17233, w, l(3)80Fj, Cndp2, Traf6, GIIIspla2, CG33170, CG33169, Dpm3, Nipped-A, Trm7-32, CG18213, east, PIG-K, nudC, CG9674, Kr-h2, CG9154,
CG11360, RpS3A, Tlk, ERR, Atg18a, Patr-1, bdwf, CG7222, CG12341, CG5292, Wdr82, Polr2H, CG11247, Clamp, kz, fs(1)K10, U4-U6-60K, CG7564, IntS3, Rad23, Tsf2, Pmm2, CG34242, mthl1, SNRPG,
PlexA, Gyc76C, CG42637, zfh1, ey, dac, Ire1, Mrm2, rtv, Dlic, scramb1, Rala, Nipsnap, Yeti, CG9062, CG13220, Crk, pie, Wdfy2, RpL5, CG17490, CG2767, eIF4B, CG9776, CG14645,
Upf3, CG17658, SK, tefu, Hsc70-4, KP78b, KP78a, brm, Arl1, SREBP, Spf45, p120ctn, Tim10, Ppcdc, Lrr47, Fatp1, CG42497, CG42496, noc, gw, PMCA, Hcf, tey, smid, SMSr,
SCAP, CG14182, upSET, Nprl3, CG5555, myd, Zir, CG31637, disco, Usp7, Usp5, Scr, BtbVII, CG8677, Atg18b, Vha55, Snx3, Rrp4, ItgaPS5, CG33230, CG13926, CAH3, ABCB7, Rim2, ben,
RpL35, Rab18, Fis1, lab, Tfb1, CG5346, Arc2, CG9171, nanos, CG11779, ZnT49B, CG8778, hop, Tim8, Sam-S, Nhe1, bab2, knrl, Sumo, Scm, Dh44, und, Taf11, pho, Incenp,
Br140, kuk, Keap1, CG8026, CG45085, Spf30, CG32017, CG10804, CG10802, rumi, Usp12-46, Rrp45, CG7029, CG4768, pigs, CG4293, Appl, TppII, ND-MWFE, Lrp4, CycD, bin, CG9467, CG8526, CG33791,
CG18170, CG12104, pst, Sec63, E5, Dap160, pths, retn, CG33229, pcs, Vha16-1, Edg84A, Ythdc1, CG12010, CG32816, CG31998, btd, Nubpl, RPA1, Mcm2, ro, T48, fkh, Trf4-1, COX7AL2,
CG12112, anne, Kif3C, Gsc, Su(z)2, phtf, hlk, Maf1, so, ema, mei-41, TH1, Fbxo42, CG3045, Cul2, disp, ECSIT, unpg, slp2, Sras, ScsbetaG, wdn, ana3, CG8839, Prp39,
osa, MagR, CG12379, Sfmbt, CG5439, CG43925, Awh, OdsH, Hmx, Not1, Nt5c, vtd, step, CG1416, CG7881, Mdh1, Cnot4, CheB93b, CheB93a, CG17683, Gprk1, alpha-Cat, B-H2, Top1, CG3894,
CG12848, Zip102B, Rnf11, r2d2, Herp, sxc, CG45263, CG8204, bcd, Gug, CG6983, RIOK2, GlnRS, CG11257, CG17883, gpp, Dmtn, ckn, aPKC, CG3407, zpg, Rexo5, HGTX, Six4, kn,
UQCR-C2, CG17486, kay, twi, pdm2, mRpL13, CG10602, eRF3, pnr, Usp39, CG7322, CG42788, HBS1, CG12025, srw, CG1316, CG11583, unc-5, Ptpa, MED4, Cdc27, CG9662, CG15412, Grip71, Faf2,
drpr, NAT1, CG6833, dco, CG41378, croc, MED26, raskol, CG8173, Mul1, CG46302, CG40439, salm, eIF3c, CCHa1-R, CG30423, CG16896, IKKepsilon, CG31678, santa-maria, H, tay, Lim3, Ptpmeg, CG8155,
Arf6, sr, ocn, neur, mthl2, hyx, ZIPIC, TM9SF3, ND-MLRQ, CG1896, Tbca, Sil1, dsf, Orc2, Kots, Snx27, myo, ear, CG6276, CG44040, l(2)05287, glec, CG9257, Fem-1, Klp10A,
CDK2AP1, bc10, VhaAC45, Gnptab, l(3)05822, Dlc90F, CG8578, CG33453, ArgRS, His3.3B, fl(2)d, RpL10, CG13339, CG10395, Scamp, Ahcy, Atg13, Pep, Dsp1, CG7341, CG32195, Wdr62, RpL23, CG1764, CG1622,
CG13531, l(3)L1231, vas, solo, TfIIS, shg, cpa, SoYb, Ndf, CG31875, Diap1, wmd, levy, lbl, ssp2, Nxf3, Meics, kel, Not3, ND-49, Ephrin, velo, D, dachs, Cap-G, Sbds,
CG13326, MED7, Cap-H2, PI31, ADD1, oxt, CG13807, CG17528, fra, sim, hoip, RpL7, Ripalpha, Pka-C1, CrebB, Myo31DF, CG6094, CG9992, CG4239, CG9175, Meltrin, aqz, nero, CG1910, Socs36E,
CG17681, ara, CG5196, kune, Cpsf5, CG4022, mRpL30, HLH4C, Gmppb, CG2059, CG1677, Obp28a, mRpS5, beta-Man, ph-p, CaMKII, RabGGTa, Poxm, Obp99b, da, CG44247, CG7879, Tmep, Sgt1, SNF4Agamma,
MCU, CG13096, mtgo, Dlish, CG11964, Cpr, Nf-YA, Srg3, Bet3, MFS17, CG8034, Septin4, CG4678, nudE, CG6707, CG46387, PAN3, CG32486, srp, CG31683, CG18858, PolA2, CG31064, Atf6, Svil,
RpS27A, Ip259, CG3107, AhcyL2, eIF4E1, Reg-2, PhKgamma, hts, CalpA, bun, Ziz, hrm, CG1344, CG8635, CG13891, kis, Fancm, for, eya, CG7747, Atg9, CycK, CG42748, stx, ras,
Rpn1, Cdc23, eIF1A, Vps39, CG42324, CG32267, CalpC, Alg-2, CG11999, CG1161, RpS30, lz, salr, CG6420, CG14244, Sin1, CG17385, Sar1, Ubc6, HisT, unc, CG6073, CG34130, CG15445, CG31687,
E(Pc), corto, hth, drn, ix, Mpcp2, CG43246, CG12384, Plod, hkb, D19B, CG43293, vlc, dpr5, RpL23A, inaE, ecd, CG13806, rl, CG4502, SamDC, FAM21, CG11180, fd59A, IKKbeta,
CG5013, aurA, asl, CG3281, Lamp1, disco-r, Cbl, CG41099, mv, SCOT, RpL11, klar, WASp, TfAP-2, BORCS6, ush, CG12054, ATPsynC, gro, XRCC1, CG3309, Hr51, mei-S332, Vrp1, CG4766,
Abl, squ, grp, CG4328, B-H1, dar1, Ugt316A1, Sfxn2, 4E-T, CG1965, CG1105, Rnp4F, Mcm3, sgl, abs, Nipped-B, MEP-1, CG14641, CG15739, BORCS5, fd102C, Os-C, Jupiter, CG14710, CD98hc,
dikar, mad2, Fign, CG8837, gl, c(3)G, Acyp2, alt, CG7655, cno, odd, vir, sstn, Plp, Lap1, Ice1, GlyRS, Agps, mud, Smyd4-4, SkpB, Slmap, CG8160, sima, DIP1,
ocm, Galphai, RFeSP, muc, mthl14, Sac1, Psf1, E(bx), CG32318, c11.1, pr, neb, psq, ptc, AGO1, dysf, CtBP, Regnase-1, CG10417, trbd, oaf, dmt, Slh, Cyt-c-p, alpha-Man-Ib,
Stlk, Pdhb, nxf4, eve, Hr39, G9a, CG31626, CG3038, Srp54k, Gen, CG12236, mRpS18B, mRpL3, Sirt1, Kua, Graf, DnaJ-H, CG6345, RpL31, Psc, CG12929, Utx, Klp98A, Dis3, sordd1,
Rrp5, CG42741, CG14657, CG15098, CG15083, lace, ctrip, Hus1-like, Cals, Arf4, LanA, CG34253, CG3808, CG31021, CG2246, Antp, Iswi, CG33672, Mvk, Dpit47, Adf1, mth, bchs, kl-5, Fer1,
FBXO11, pen-2, car, Ote, Grip84, CG10874, Unc-115a, Sxl, stl, Vps11, MFS15, CycB, sordd2, CG15602, bin3, CG42245, ksh, Pfrx, Men-b, CG6051, CG14200, CG12204, CG13784, CheA29a, Nnf1a,
HnRNP-K, mRpL11, HtrA2, Rme-8, rno, mri, CG10934, osp, chif, CG9801, Nasp, CG4455, Hyls1, ast, S, CG41128, Uba1, ScpX, CG17597, CG10600, trio, al, Tm1, CG9205, Ets65A,
Eaf, CG42514, cindr, Pi3K68D, CG3548, ATPsynF, Ubr1, CG10628, Dus3, Spn88Ea, CheA56a, CG30122, mts, ave, Rpn6, Rack1, CG44774, yem, pHCl-1, mld, Ctl2, CG13625, Lk6, RpL21
